COL4A6
Homo sapiens, Harmonizome dataset Pathway Commons Protein-Protein Interactions

collagen, type IV, alpha 6. This gene encodes one of the six subunits of type IV collagen, the major structural component of basement membranes. Like the other members of the type IV collagen gene family, this gene is organized in a head-to-head conformation with another type IV collagen gene, alpha 5 type IV collagen, so that the gene pair shares a common promoter. Deletions in the alpha 5 gene that extend into the alpha 6 gene result in diffuse leiomyomatosis accompanying the X-linked Alport syndrome caused by the deletion in the alpha 5 gene. Alternative splicing results in multiple transcript variants encoding different isoforms. [provided by RefSeq, Dec 2013] (NCBI Entrez Gene Database, 1288)

Link: http://www.ncbi.nlm.nih.gov/gene/1288
Set type: interacting protein
Association: protein-protein associations from low-throughput or high-throughput protein-protein interaction data
Measurement: association by data aggregation

Genes (24):
- APP (amyloid beta precursor protein)
- CD93 (CD93 molecule)
- COLGALT1 (collagen beta(1-O)galactosyltransferase 1)
- COLGALT2 (collagen beta(1-O)galactosyltransferase 2)
- CRTAP (cartilage associated protein)
- DCN (decorin)
- FBLN2 (fibulin 2)
- FN1 (fibronectin 1)
- FYN (FYN proto-oncogene, Src family tyrosine kinase)
- HABP2 (hyaluronan binding protein 2)
- ITGAV (integrin subunit alpha V)
- KLK6 (kallikrein related peptidase 6)
- MATN2 (matrilin 2)
- MMP9 (matrix metallopeptidase 9)
- OSM (oncostatin M)
- P3H1 (prolyl 3-hydroxylase 1)
- P3H2 (prolyl 3-hydroxylase 2)
- P3H3 (prolyl 3-hydroxylase 3)
- PLOD1 (procollagen-lysine,2-oxoglutarate 5-dioxygenase 1)
- PLOD2 (procollagen-lysine,2-oxoglutarate 5-dioxygenase 2)
- PLOD3 (procollagen-lysine,2-oxoglutarate 5-dioxygenase 3)
- PPIB (peptidylprolyl isomerase B)
- SERPINE2 (serpin family E member 2)
- VHL (von Hippel-Lindau tumor suppressor)
